# CD36 human tf ARCHS4 coexpression

Organism: Homo sapiens
Source: Enrichr library ARCHS4 TFs Coexp
Set type: genes whose expression correlates most with the named gene across public RNA-seq samples
Resource: http://amp.pharm.mssm.edu/archs4

Genes (299):
SPTA1, LYST, MOGAT1, FAR2, HADHB, FAM89A, CLDN5, ABCA10, SEMA3G, SPTB, TMT1A, MYOM1, SGCD, PNPLA2, TLN2, FASN, FBLN2, RAMP3, PFKFB1, PRRT4, SERPINF1, ALDH1L1, FKBP5, CFD, ACSF2,
LAMA2, MGST1, MYO1C, PALM2AKAP2, PLIN1, C1GALT1C1L, SVIL, MMD, ARHGAP10, SOD3, DPT, GPIHBP1, PRKAR2B, MCAM, TLR4, UCP1, NR1H3, CYBRD1, SCARA5, HADHA, HSPB7, SGK2, OGDH, SLC25A20, LAMA4,
TLN1, PDE4DIP, AL513122.2, PLIN4, GMPR, PEX19, CRTAP, DDIT4L, ARHGAP20, MAOA, BTBD6, ACADS, DOCK11, PPARG, ZNF106, TCAP, FYCO1, KLF9, CCL14, SAT1, EPHX1, MYOM2, ARHGEF15, COQ8A, SYNPO,
CIDEA, PPP1R1A, IFNGR1, C2CD2, MOCS1, PYGL, PRELP, AQP7P1, CERT1, PDZD2, ACOT2, HSDL2, CALCOCO1, FMO2, RP11-390P2.2, HSPA12B, GALNT15, SLC7A10, CD44, PEBP4, CYGB, FP325317.1, GPNMB, ADGRF5, ECHDC3,
ADCY4, PCYOX1, FABP4, DGAT2, SCN4A, ABCA8, TGFBR3, RDH5, C1QTNF1, HTRA3, RP11-736N17.11, TRAK2, AQP1, XK, ADH1B, ECHDC1, SH3D19, RILP, HSPB6, ABCB5, CCDC69, CD302, FAH, VKORC1L1, ANK1,
KIF1C, PLAAT5, LMOD2, PCOLCE2, ADIPOR2, GNAT3, BOK, NPR1, CLMP, FNDC4, PTGER3, SLC19A3, LY96, STOM, FHL1, RP11-162P23.2, ITGA7, FABP3, ACSS2, CASQ2, CASP4, TNS2, SCD, TNNC1, IRX6,
PTPRM, PALMD, ADRA2A, PGM1, MYL3, LVRN, PLEKHG6, AIFM2, LIPE, ENDOD1, RP5-1052I5.2, DCAF6, LEP, SIK2, PHLDB1, ALDH2, HTR2B, NNT, MYL9, ELOVL5, LPL, F8, WNT11, BTNL9, CCN3,
CKMT2, CIDEC, AFAP1L1, FOXN3, LYVE1, PICALM, LPCAT3, FCGRT, SORBS1, AC013461.1, MME, PLAC9, TFRC, KCNIP2, ADIRF, HEBP2, ACOX1, RETSAT, AQP7, RHOQ, MEOX1, AGTR1, TIMP4, TNS1, MGLL,
PLCD1, PDK4, PLAAT3, MTARC1, SH3GLB1, GASK1B, PLA2G4A, CYB5R3, STBD1, SAA1, TRIM51, PPP2R5A, CD300LG, LGALS12, PFKFB3, C14orf180, GSN, CLEC3B, THBS4, GYG2, ANGPTL2, GPX4, HTATSF1P2, LRP1, GPAM,
AVPR2, MARCHF2, THRSP, MRAS, RAPGEF3, LMCD1, GBE1, ATOH8, APOL6, PLXND1, ABLIM3, AGPAT2, ACO1, MYZAP, EHD2, ADAMTS15, ZCCHC24, VEGFB, ACACB, SYNE3, C10orf90, ARHGAP31, COL15A1, ACSL1, AP1S2,
GPD1, ME1, PRXL2A, NRAP, CHRDL1, CAV2, TNMD, APMAP, EPAS1, CEBPA, GPD1L, TGFBR2, SNTA1, FMOD, AC073850.6, MRAP, FZD4, DDR2, ANO6, TNXB, EGFL6, TESK1, FAM47E-STBD1, RSL24D1P11, RBP7,
TMEM140, AOC3, CMYA5, RXRA, ASAH1, LRRC32, SASH1, G0S2, SYNM, CILP, CPOX, SMIM3, DEFB132, STYXL2, CAT, ACADVL, CMA1, PDE3B, PC, MYL2, ITIH5, LDHD, ECM2, TRARG1
